Organism: Homo sapiens
Source: Harmonizome dataset CTD Gene-Chemical Interactions
Set type: chemical
Association: gene-chemical associations by manual literature curation
Measurement: association by literature curation

Genes (12):
ADM AGT BAK1 BCL2 CASP3 CCL2 CYCS DES IL6 NPHS1 SLC22A2 TNF

Set: mycophenolate mofetil
Link: http://ctdbase.org/detail.go?type=chem&acc=C063008
